Organism: Homo sapiens
Source: Enrichr library Virus-Host PPI P-HIPSTer 2020
Set type: human proteins that interact, or are predicted to interact, with a virus or viral protein
Resource: http://phipster.org/

Genes (9):
BRCA1 FN1 GRB2 YWHAB YWHAE YWHAG YWHAH YWHAQ YWHAZ

Gene set: Ross River virus E1 protein
